stress-activated protein kinase signaling cascade (GO:0031098)
Homo sapiens, miEAA, GO Annotations indirect mature

microRNAs (253):
hsa-miR-4639-3p, hsa-miR-6845-5p, hsa-miR-4749-3p, hsa-miR-425-5p, hsa-miR-3197, hsa-miR-5197-3p, hsa-miR-181d-5p, hsa-miR-4719, hsa-miR-3173-5p, hsa-miR-6086, hsa-miR-627-3p, hsa-miR-129-5p, hsa-miR-199a-3p, hsa-miR-1267, hsa-miR-4774-3p, hsa-miR-4693-3p, hsa-miR-6804-5p, hsa-miR-4294, hsa-miR-5587-5p, hsa-miR-23b-3p, hsa-miR-411-5p, hsa-miR-6762-5p, hsa-miR-4715-3p, hsa-miR-5571-3p, hsa-miR-6773-3p,
hsa-miR-518a-5p, hsa-miR-3652, hsa-miR-761, hsa-miR-29b-3p, hsa-miR-6823-3p, hsa-miR-34b-3p, hsa-miR-642a-5p, hsa-miR-1234-3p, hsa-miR-6510-5p, hsa-miR-1296-3p, hsa-miR-30b-3p, hsa-miR-3139, hsa-miR-2861, hsa-miR-92a-2-5p, hsa-miR-625-3p, hsa-miR-504-3p, hsa-miR-4481, hsa-miR-146b-3p, hsa-miR-30a-5p, hsa-miR-3166, hsa-miR-548an, hsa-miR-548aw, hsa-miR-6736-3p, hsa-miR-5586-3p, hsa-miR-3672,
hsa-miR-527, hsa-miR-191-5p, hsa-miR-4430, hsa-miR-128-2-5p, hsa-miR-6501-5p, hsa-miR-3064-3p, hsa-miR-6794-3p, hsa-miR-330-3p, hsa-miR-6892-3p, hsa-miR-7107-5p, hsa-miR-142-3p, hsa-miR-6818-5p, hsa-miR-3689a-3p, hsa-miR-106a-3p, hsa-miR-1273h-5p, hsa-miR-1226-5p, hsa-miR-6834-5p, hsa-miR-6754-5p, hsa-miR-19b-3p, hsa-miR-218-5p, hsa-miR-215-3p, hsa-miR-125b-5p, hsa-miR-3614-5p, hsa-miR-3659, hsa-miR-3681-3p,
hsa-miR-6081, hsa-miR-4684-3p, hsa-miR-6864-3p, hsa-miR-7159-3p, hsa-miR-6867-5p, hsa-miR-1255a, hsa-miR-6088, hsa-miR-17-5p, hsa-miR-145-5p, hsa-miR-16-5p, hsa-miR-4680-5p, hsa-miR-6769a-3p, hsa-miR-5696, hsa-miR-2682-3p, hsa-miR-922, hsa-miR-6742-5p, hsa-miR-15b-5p, hsa-miR-122-5p, hsa-miR-3164, hsa-miR-4642, hsa-miR-8085, hsa-miR-1208, hsa-miR-4762-5p, hsa-miR-1910-3p, hsa-miR-181a-5p,
hsa-miR-1236-5p, hsa-miR-574-5p, hsa-miR-2114-3p, hsa-miR-200a-3p, hsa-miR-643, hsa-miR-6832-5p, hsa-miR-4469, hsa-miR-6734-5p, hsa-miR-5582-5p, hsa-miR-15a-5p, hsa-miR-3137, hsa-miR-6499-3p, hsa-miR-93-5p, hsa-miR-4524b-3p, hsa-miR-4712-3p, hsa-let-7g-3p, hsa-miR-6787-3p, hsa-miR-6760-3p, hsa-miR-185-5p, hsa-miR-181a-2-3p, hsa-miR-1227-5p, hsa-miR-4456, hsa-miR-335-3p, hsa-miR-367-5p, hsa-miR-4797-5p,
hsa-miR-6500-3p, hsa-miR-4482-3p, hsa-miR-4257, hsa-miR-590-3p, hsa-miR-124-3p, hsa-miR-4743-5p, hsa-miR-3177-5p, hsa-miR-153-5p, hsa-miR-1305, hsa-miR-6752-3p, hsa-miR-2276-5p, hsa-miR-335-5p, hsa-miR-3192-5p, hsa-miR-195-5p, hsa-miR-4524a-3p, hsa-miR-1304-5p, hsa-miR-6779-5p, hsa-miR-21-5p, hsa-miR-7113-3p, hsa-miR-6820-3p, hsa-miR-4252, hsa-miR-585-5p, hsa-miR-6769b-5p, hsa-miR-4745-5p, hsa-miR-3689b-3p,
hsa-miR-668-3p, hsa-miR-141-3p, hsa-miR-6877-5p, hsa-miR-4280, hsa-miR-6759-3p, hsa-miR-106b-5p, hsa-miR-6872-3p, hsa-miR-579-3p, hsa-miR-6867-3p, hsa-miR-4720-3p, hsa-miR-125a-3p, hsa-miR-28-5p, hsa-let-7a-2-3p, hsa-miR-106a-5p, hsa-miR-6830-3p, hsa-miR-3149, hsa-miR-6769a-5p, hsa-miR-1324, hsa-miR-6511a-5p, hsa-miR-210-5p, hsa-miR-27a-3p, hsa-miR-128-1-5p, hsa-miR-4512, hsa-miR-4756-3p, hsa-miR-6780a-5p,
hsa-miR-1913, hsa-miR-4287, hsa-miR-7851-3p, hsa-miR-6731-5p, hsa-miR-3689c, hsa-let-7a-5p, hsa-miR-500b-3p, hsa-miR-1-3p, hsa-miR-125a-5p, hsa-miR-3619-5p, hsa-miR-424-5p, hsa-miR-3664-5p, hsa-miR-4735-5p, hsa-miR-186-3p, hsa-miR-6799-3p, hsa-miR-1255b-5p, hsa-miR-654-5p, hsa-miR-2467-3p, hsa-miR-4775, hsa-miR-6760-5p, hsa-miR-664b-3p, hsa-miR-4441, hsa-miR-20a-5p, hsa-miR-1178-5p, hsa-miR-143-5p,
hsa-miR-4658, hsa-miR-181c-5p, hsa-miR-3151-5p, hsa-miR-216a-3p, hsa-miR-3152-5p, hsa-miR-377-5p, hsa-miR-874-3p, hsa-miR-541-3p, hsa-miR-6831-3p, hsa-miR-764, hsa-miR-513b-5p, hsa-miR-324-3p, hsa-miR-6838-5p, hsa-miR-708-5p, hsa-miR-636, hsa-miR-205-5p, hsa-miR-19a-3p, hsa-miR-6781-5p, hsa-miR-4423-5p, hsa-miR-629-3p, hsa-miR-214-3p, hsa-miR-24-3p, hsa-miR-3135b, hsa-miR-6879-3p, hsa-miR-744-3p,
hsa-miR-4685-3p, hsa-miR-5693, hsa-miR-5698, hsa-miR-6836-3p, hsa-miR-4306, hsa-miR-1183, hsa-miR-128-3p, hsa-miR-155-5p, hsa-miR-6790-5p, hsa-miR-302a-5p, hsa-miR-4454, hsa-miR-562, hsa-miR-6807-5p, hsa-miR-6757-3p, hsa-miR-4270, hsa-miR-181b-5p, hsa-miR-8055, hsa-miR-4804-3p, hsa-miR-6765-5p, hsa-miR-548e-5p, hsa-miR-511-5p, hsa-miR-497-5p, hsa-miR-1250-3p, hsa-miR-4770, hsa-miR-6781-3p,
hsa-miR-7976, hsa-miR-4279, hsa-miR-143-3p
